# Indolent Adult Non-Hodgkin Lymphoma

Organism: Homo sapiens
Source: DisGeNET, all sources
Class: Neoplastic Process

Score below 0.1, mostly text-mined (9):
PIK3CD, PIK3CG, MS4A1, PIK3CA, PIK3CB, KRT20, IL2, ABCB1, TBC1D9

UMLS: C0677728
